GO term: cotyledon boundary formation
Species: Arabidopsis thaliana
Database: Gene Ontology annotations
Description: The process in which boundaries between a cotyledon and the surrounding tissue are established and maintained.
Identifier: GO:0090451
Parent terms: is a formation of plant organ boundary
Aspect: biological process
Evidence codes: IGI genetic interaction

Genes annotated directly (2):
- WOX2 (WUSCHEL related homeobox 2): acts upstream of or within, IGI with WOX8 PMID:22827849
- WOX8 (WUSCHEL related homeobox 8): acts upstream of or within, IGI with WOX2 PMID:22827849
